Organism: Homo sapiens
Source: Harmonizome dataset GAD Gene-Disease Associations
Set type: disease
Association: gene-disease associations curated from genetic association studies
Measurement: genetic association by data aggregation from genome-wide association and other genetic association studies

Genes (9):
- GSTT1 (glutathione S-transferase theta 1)
- LTA (lymphotoxin alpha)
- FAS (Fas cell surface death receptor)
- BRCA1 (BRCA1 DNA repair associated)
- ERCC2 (ERCC excision repair 2, TFIIH core complex helicase subunit)
- GSTP1 (glutathione S-transferase pi 1)
- GSTM1 (glutathione S-transferase mu 1)
- MLH1 (mutL homolog 1)
- XRCC1 (X-ray repair cross complementing 1)

Set: leukemia, myeloid, acute; leukemias, acute myeloblastic
disease cluster belonging to disease group cancer (Genetic Association Database)
